# immunodeficiency 127

Organism: Xenopus laevis
Source: Alliance of Genome Resources disease annotations
Evidence codes: IEA electronic annotation

A primary immunodeficiency disease that is characterized by increased susceptibility to recurrent pulmonary infection with Mycobacterium tuberculosis and that has material basis in homozygous mutation in the TNF gene on chromosome 6p21.

Associated genes (2):
- tnf.L (tumor necrosis factor L homeolog): implicated via orthology, IEA based on TNF (Hsa)
- tnf.S (tumor necrosis factor S homeolog): implicated via orthology, IEA based on TNF (Hsa)

Identifier: DOID:0061092
Synonyms: IMD127; Immunodeficiency 127, mycobacteriosis, autosomal recessive
Parent terms: is a autosomal recessive disease; is a primary immunodeficiency disease
